GO term: negative regulation of isopentenyl diphosphate biosynthetic process, mevalonate pathway
Species: Schizosaccharomyces pombe
Database: Gene Ontology annotations
Description: Any process that stops, prevents or reduces the frequency, rate or extent of isopentenyl diphosphate biosynthetic process, mevalonate pathway.
Identifier: GO:2001211
Synonyms: negative regulation of Ac-MVA pathway; negative regulation of acetate-mevalonate pathway; negative regulation of isopentenyl diphosphate anabolism, mevalonate pathway; negative regulation of isopentenyl diphosphate formation, mevalonate pathway; negative regulation of isopentenyl diphosphate synthesis, mevalonate pathway
Parent terms: is a negative regulation of nucleobase-containing compound metabolic process; is a negative regulation of small molecule metabolic process; is a negative regulation of phospholipid biosynthetic process; is a regulation of isopentenyl diphosphate biosynthetic process, mevalonate pathway
Regulates: negatively regulates isopentenyl diphosphate biosynthetic process, mevalonate pathway
Aspect: biological process
Evidence codes: IMP mutant phenotype

Genes annotated directly (2):
- ppe1 (serine/threonine protein phosphatase PP6 catalytic subunit Ppe1): involved in, IMP (happens during cellular response to starvation; has input hmg1) PMID:21680738
- sds23 (protein sds23): involved in, IMP (happens during cellular response to glucose starvation; has input hmg1) PMID:21680738
